Rickettsia felis Marseille-URRWFXCal2: curated Gene Ontology annotations
Source: UniProt-GOA
Evidence codes: ISS sequence or structural similarity

2-methylisocitrate dehydratase activity (molecular function, GO:0047456)
- acnA (Aconitate hydratase A): enables, ISS

3-oxoacyl-[acyl-carrier-protein] reductase (NADPH) activity (molecular function, GO:0004316)
- fabG (3-oxoacyl-[acyl-carrier-protein] reductase FabG): enables, ISS

4 iron, 4 sulfur cluster binding (molecular function, GO:0051539)
- acnA: enables, ISS

5'-3' DNA helicase activity (molecular function, GO:0043139)
- dnaB (Replicative DNA helicase DnaB): enables, ISS

ATP hydrolysis activity (molecular function, GO:0016887)
- dnaB: enables, ISS

DNA polymerase activity (molecular function, GO:0034061)
- polA (DNA polymerase I): enables, ISS

L-aspartate:2-oxoglutarate transaminase activity (molecular function, GO:0004069)
- aatA (Probable aspartate/prephenate aminotransferase): enables, ISS

L-glutamate:prephenate transaminase activity (molecular function, GO:0033854)
- aatA: enables, ISS

NAD binding (molecular function, GO:0051287)
- udg (UDP-glucose 6-dehydrogenase): enables, ISS

NADP binding (molecular function, GO:0050661)
- fabG: enables, ISS

UDP-glucose 6-dehydrogenase activity (molecular function, GO:0003979)
- udg: enables, ISS

aconitate hydratase activity (molecular function, GO:0003994)
- acnA: enables, ISS

dihydrolipoyllysine-residue succinyltransferase activity (molecular function, GO:0004149)
- sucB (Dihydrolipoyllysine-residue succinyltransferase component of 2-oxoglutarate dehydrogenase complex): enables, ISS

enoyl-[acyl-carrier-protein] reductase (NADH) activity (molecular function, GO:0004318)
- fabI (Enoyl-[acyl-carrier-protein] reductase [NADH] FabI): enables, ISS

identical protein binding (molecular function, GO:0042802)
- fabI: enables, ISS

isocitrate dehydrogenase (NADP+) activity (molecular function, GO:0004450)
- icd (Isocitrate dehydrogenase [NADP]): enables, ISS

mRNA 3'-UTR binding (molecular function, GO:0003730)
- acnA: enables, ISS

mRNA binding (molecular function, GO:0003729)
- acnA: enables, ISS

oxoglutarate dehydrogenase (succinyl-transferring) activity (molecular function, GO:0004591)
- sucA (2-oxoglutarate dehydrogenase E1 component): enables, ISS

peptidoglycan glycosyltransferase activity (molecular function, GO:0008955)
- mrcA (Penicillin-binding protein 1A): enables, ISS

phosphatidate cytidylyltransferase activity (molecular function, GO:0004605)
- cdsA (Phosphatidate cytidylyltransferase): enables, ISS

protein homodimerization activity (molecular function, GO:0042803)
- hemF (Oxygen-dependent coproporphyrinogen-III oxidase): enables, ISS

pyruvate, phosphate dikinase activity (molecular function, GO:0050242)
- ppdK (Pyruvate, phosphate dikinase): enables, ISS

serine-type D-Ala-D-Ala carboxypeptidase activity (molecular function, GO:0009002)
- mrcA: enables, ISS

succinate dehydrogenase (quinone) activity (molecular function, GO:0008177)
- sdhA (Succinate dehydrogenase flavoprotein subunit): enables, ISS

superoxide dismutase activity (molecular function, GO:0004784)
- sodB (Superoxide dismutase [Mn/Fe]): enables, ISS

tRNA dihydrouridine synthase activity (molecular function, GO:0017150)
- dus (Probable tRNA-dihydrouridine synthase): enables, ISS

fatty acid elongation (biological process, GO:0030497)
- fabI: involved in, ISS
- fabG: involved in, ISS

propionate catabolic process (biological process, GO:0019543)
- acnA: involved in, ISS

tricarboxylic acid cycle (biological process, GO:0006099)
- acnA: involved in, ISS

cytoplasm (cellular component, GO:0005737)
- aatA: located in, ISS
- dnaN (Beta sliding clamp): located in, ISS

plasma membrane (cellular component, GO:0005886)
- yajC (Sec translocon accessory complex subunit YajC): located in, ISS
- sdhA: located in, ISS
